Organism: Mus musculus
Source: Enrichr library MGI Mammalian Phenotype 2017
Set type: genes associated with a phenotype

Genes (52):
Abl1 Adam17 Alx1 Alx4 Barx2 Bcl11b Chuk Cyp26b1 Dgkd Dhrs3 Eda Ednra Egfr Eya1 Fbxo11 Fgf10 Fgfr2 Foxc1 Foxl2 Fras1 Frem1 Gab1 Gli3 Grhl3 Grip1
Hmgb1 Inhbb Jun Lgr4 Limk2 Lmo4 Map3k1 Mkks Nectin1 Nfib Osr2 Plk2 Ppp1r13l Prickle1 Rad23b Raf1 Dsc1 Rock1 Runx2 Scrib Six1 Ski Sox11 Spns2 Tbx10
Tcf7l1 Vangl2

Set: MP:0001302 eyelids open at birth
